# Autoinflammation with Arthritis and Dyskeratosis

Organism: Rattus norvegicus
Source: Rat Genome Database disease ontology annotations
Evidence codes: ISO sequence orthology

A disease characterized by recurrent fever, widespread skin dyskeratosis, arthritis, elevated biologic markers of inflammation, and mild autoimmunity with a high transitional B-cell level. (OMIM)

Genes annotated directly (1):
- Nlrp1a (NLR family, pyrin domain containing 1A): ISO from OMIM; ISO from ClinVar PMID:17576681

Identifier: DOID:9007910
Synonyms: AIADK
Parent terms: is a arthritis; is a Skin Abnormalities; is a Inflammation; is a Hereditary Autoinflammatory Diseases; is a Genetic Skin Diseases
